# VPS13B

Organism: Homo sapiens
Source: miEAA, NPInter mature

microRNAs (22):
hsa-miR-489-3p hsa-miR-377-3p hsa-miR-758-3p hsa-miR-186-3p hsa-miR-502-5p hsa-miR-376b-3p hsa-miR-532-3p hsa-miR-493-5p hsa-miR-224-5p hsa-miR-133a-3p hsa-miR-9-3p hsa-miR-34c-5p hsa-miR-376a-3p hsa-miR-340-5p hsa-miR-501-3p hsa-miR-187-3p hsa-miR-133b hsa-miR-22-3p hsa-miR-410-3p hsa-miR-30e-3p hsa-miR-324-3p hsa-miR-299-3p
